Gene list: MP_ARRESTED_B_CELL_DIFFERENTIATION
Species: Mus musculus
Database: MSigDB 2026.2.Mm, Mammalian Phenotype Ontology
Description: inability to produce mature B cells, and accumulation of B cell precursors
Exact source: MP:0001802

Members (45):
Tnfrsf13c, Spi1, Pou2f2, Xrcc6, Tcf3, Syk, Sppl2a, Pax5, Dock10, Pole4, Irf4, Ighm, Flt3, Tnfsf13b, Fnip1, Pik3r1, Vpreb1a, Gt(ROSA)26Sor, Ikzf1, Jak3, Atp11c, Lig4, Myb, Lyl1, Cd74,
Rag1, Blnk, Kit, Map3k14, Pik3ap1, Rag2, Plcg2, Jak1, Prkdc, Dclre1c, Cd22, Cd79b, Il7r, Xrcc5, Pou2af1, Il7, Ebf1, Gon4l, Il2rg, Foxp1
